# TG(18:1(11Z)/20:3(5Z,8Z,11Z)/22:5(4Z,7Z,10Z,13Z,16Z))

Organism: Homo sapiens
Source: Harmonizome dataset HMDB Metabolites of Enzymes
Set type: metabolite
Association: protein-metabolite associations by manual literature curation
Measurement: association by literature curation

Genes (34):
PLB1 CETP MOGAT3 LIPC LIPE CPT2 LPL DGAT1 LIPF LIPA APOA1 APOB MOGAT2 P4HB CD36 APOE APOC3 DGAT2 PNLIPRP1 PNLIPRP2 CPT1A MOGAT1 PNPLA4 MTTP CES1
SLC27A1 CEL APOA5 APOA4 MGLL CPT1B LIPG PNLIP PNPLA3

Link: http://www.hmdb.ca/metabolites/HMDB49337
